Organism: Homo sapiens
Source: Harmonizome dataset GeneRIF Biological Term Annotations
Set type: biological term
Association: gene-biological term associations from literature-supported statements describing functions of genes
Measurement: association by literature curation

Genes (11):
- BCL2 (BCL2 apoptosis regulator)
- TP53 (tumor protein p53)
- ESR2 (estrogen receptor 2)
- ESR1 (estrogen receptor 1)
- PIK3CA (phosphatidylinositol-4,5-bisphosphate 3-kinase catalytic subunit alpha)
- PGR (progesterone receptor)
- BIRC5 (baculoviral IAP repeat containing 5)
- PRLR (prolactin receptor)
- MYC (MYC proto-oncogene, bHLH transcription factor)
- CDKN1A (cyclin dependent kinase inhibitor 1A)
- ANAPC7 (anaphase promoting complex subunit 7)

Set: fibroadenomas
